Organism: Homo sapiens
Source: Enrichr library lncHUB lncRNA Co-Expression
Set type: genes whose expression correlates most with the named gene across public RNA-seq samples
Resource: https://amp.pharm.mssm.edu/lnchub/

Genes (100):
- ADGRF3 (adhesion G protein-coupled receptor F3)
- AIF1L (allograft inflammatory factor 1 like)
- AQP2 (aquaporin 2)
- ARHGAP24 (Rho GTPase activating protein 24)
- ATP1B1 (ATPase Na+/K+ transporting subunit beta 1)
- BDH2 (3-hydroxybutyrate dehydrogenase 2)
- BICC1 (BicC family RNA binding protein 1)
- BICDL1 (BICD family like cargo adaptor 1)
- BSND (barttin CLCNK type accessory subunit beta)
- CASR (calcium sensing receptor)
- CCDC148 (coiled-coil domain containing 148)
- CCDC198 (coiled-coil domain containing 198)
- CDH16 (cadherin 16)
- CDKL1 (cyclin dependent kinase like 1)
- CLCN5 (Cl-/H+ antiporter 5)
- CLCNKA (chloride voltage-gated channel Ka)
- CLCNKB (chloride voltage-gated channel Kb)
- CLDN19 (claudin 19)
- COBLL1 (cordon-bleu WH2 repeat protein like 1)
- COL4A4 (collagen type IV alpha 4 chain)
- COQ9 (coenzyme Q9)
- CRYL1 (crystallin lambda 1)
- CRYZ (crystallin zeta)
- CYFIP2 (cytoplasmic FMR1 interacting protein 2)
- CYS1 (cystin 1)
- DEFB1 (defensin beta 1)
- DMAC2L (distal membrane arm assembly component 2 like)
- DUSP9 (dual specificity phosphatase 9)
- DYNC2LI1 (dynein cytoplasmic 2 light intermediate chain 1)
- DZIP1 (DAZ interacting zinc finger protein 1)
- EGF (epidermal growth factor)
- EMX1 (empty spiracles homeobox 1)
- EPCIP (exosomal polycystin 1 interacting protein)
- ESRRB (estrogen related receptor beta)
- EVC (EvC ciliary complex subunit 1)
- FAM131C (family with sequence similarity 131 member C)
- FAM149A (family with sequence similarity 149 member A)
- FXYD2 (FXYD domain containing ion transport regulator 2)
- FXYD4 (FXYD domain containing ion transport regulator 4)
- FXYD6-FXYD2 (FXYD6-FXYD2 readthrough)
- GABARAPL1 (GABA type A receptor associated protein like 1)
- GALNT14 (polypeptide N-acetylgalactosaminyltransferase 14)
- GRAMD1C (GRAM domain containing 1C)
- HNF1B (HNF1 homeobox B)
- HOGA1 (4-hydroxy-2-oxoglutarate aldolase 1)
- HOXD8 (homeobox D8)
- IGFBP7 (insulin like growth factor binding protein 7)
- ITM2B (integral membrane protein 2B)
- KCNJ1 (potassium inwardly rectifying channel subfamily J member 1)
- KIF12 (kinesin family member 12)
- LYRM9 (LYR motif containing 9)
- MAL (mal, T cell differentiation protein (MAL blood group))
- MFAP3L (microfibril associated protein 3 like)
- MPC1 (mitochondrial pyruvate carrier 1)
- MRPS6 (mitochondrial ribosomal protein S6)
- MTMR10 (myotubularin related protein 10)
- OGDHL (oxoglutarate dehydrogenase L)
- OVCH2 (ovochymase 2)
- PAQR5 (progestin and adipoQ receptor family member 5)
- PAX2 (paired box 2)
- PDE1A (phosphodiesterase 1A)
- PFKFB3 (6-phosphofructo-2-kinase/fructose-2,6-biphosphatase 3)
- PKD2 (polycystin 2, transient receptor potential cation channel)
- PKHD1 (PKHD1 ciliary IPT domain containing fibrocystin/polyductin)
- PLCL1 (phospholipase C like 1 (inactive))
- POU3F3 (POU class 3 homeobox 3)
- PPARGC1A (PPARG coactivator 1 alpha)
- PPP1R1A (protein phosphatase 1 regulatory inhibitor subunit 1A)
- PPP2R3A (protein phosphatase 2 regulatory subunit B''alpha)
- PREPL (prolyl endopeptidase like)
- PRKAB1 (protein kinase AMP-activated non-catalytic subunit beta 1)
- PRKN (parkin RBR E3 ubiquitin protein ligase)
- PRR35 (proline rich 35)
- PTGER3 (prostaglandin E receptor 3)
- RAB11FIP3 (RAB11 family interacting protein 3)
- RANBP3L (RAN binding protein 3 like)
- RCBTB2 (RCC1 and BTB domain containing protein 2)
- RTN4 (reticulon 4)
- SALL1 (spalt like transcription factor 1)
- SCIN (scinderin)
- SEC14L6 (SEC14 like lipid binding 6)
- SIM1 (SIM bHLH transcription factor 1)
- SLC12A1 (solute carrier family 12 member 1)
- SLC16A12 (solute carrier family 16 member 12)
- SLC2A11 (solute carrier family 2 member 11)
- SLC39A13 (solute carrier family 39 member 13)
- SLC3A1 (solute carrier family 3 member 1)
- SLC43A2 (solute carrier family 43 member 2)
- SLC60A1 (solute carrier family 60 member 1)
- SLC6A12 (solute carrier family 6 member 12)
- SNX29 (sorting nexin 29)
- TMEM72 (transmembrane protein 72)
- TRABD2B (TraB domain containing 2B)
- TSPAN33 (tetraspanin 33)
- UMOD (uromodulin)
- USP2 (ubiquitin specific peptidase 2)
- UXS1 (UDP-glucuronate decarboxylase 1)
- WNT9B (Wnt family member 9B)
- WWC1 (WW and C2 domain containing 1)
- ZHX3 (zinc fingers and homeoboxes 3)

Set: LINC01159
